WNK1
Homo sapiens, miEAA, miRTarBase mature

microRNAs (109):
- hsa-let-7a-3p
- hsa-let-7b-3p
- hsa-let-7b-5p
- hsa-let-7f-1-3p
- hsa-let-7f-2-3p
- hsa-miR-101-3p
- hsa-miR-106b-3p
- hsa-miR-1185-1-3p
- hsa-miR-1185-2-3p
- hsa-miR-125b-5p
- hsa-miR-126-5p
- hsa-miR-1279
- hsa-miR-1297
- hsa-miR-130b-5p
- hsa-miR-134-3p
- hsa-miR-141-5p
- hsa-miR-144-3p
- hsa-miR-149-5p
- hsa-miR-155-5p
- hsa-miR-181a-2-3p
- hsa-miR-183-5p
- hsa-miR-186-5p
- hsa-miR-18a-3p
- hsa-miR-192-5p
- hsa-miR-193b-3p
- hsa-miR-197-3p
- hsa-miR-199a-5p
- hsa-miR-19a-3p
- hsa-miR-19b-3p
- hsa-miR-21-5p
- hsa-miR-2114-3p
- hsa-miR-215-5p
- hsa-miR-24-1-5p
- hsa-miR-2467-5p
- hsa-miR-2682-3p
- hsa-miR-26a-5p
- hsa-miR-26b-5p
- hsa-miR-27a-3p
- hsa-miR-27b-3p
- hsa-miR-300
- hsa-miR-302a-5p
- hsa-miR-302f
- hsa-miR-3188
- hsa-miR-32-3p
- hsa-miR-320a-3p
- hsa-miR-331-3p
- hsa-miR-3685
- hsa-miR-378a-3p
- hsa-miR-381-3p
- hsa-miR-384
- hsa-miR-3975
- hsa-miR-423-3p
- hsa-miR-4268
- hsa-miR-4272
- hsa-miR-4448
- hsa-miR-4465
- hsa-miR-4477a
- hsa-miR-4490
- hsa-miR-452-5p
- hsa-miR-4639-5p
- hsa-miR-4652-3p
- hsa-miR-4666a-3p
- hsa-miR-4676-3p
- hsa-miR-4700-3p
- hsa-miR-4743-3p
- hsa-miR-4774-5p
- hsa-miR-4775
- hsa-miR-4789-5p
- hsa-miR-4795-3p
- hsa-miR-485-5p
- hsa-miR-5007-3p
- hsa-miR-506-3p
- hsa-miR-548a-3p
- hsa-miR-548ar-3p
- hsa-miR-548az-3p
- hsa-miR-548e-3p
- hsa-miR-548f-3p
- hsa-miR-550a-5p
- hsa-miR-5582-3p
- hsa-miR-5697
- hsa-miR-590-3p
- hsa-miR-606
- hsa-miR-6076
- hsa-miR-615-3p
- hsa-miR-6509-3p
- hsa-miR-6512-3p
- hsa-miR-6720-5p
- hsa-miR-6755-3p
- hsa-miR-6764-3p
- hsa-miR-6772-3p
- hsa-miR-6780a-3p
- hsa-miR-6781-3p
- hsa-miR-6797-3p
- hsa-miR-6819-3p
- hsa-miR-6823-3p
- hsa-miR-6824-3p
- hsa-miR-6849-3p
- hsa-miR-6877-3p
- hsa-miR-6884-5p
- hsa-miR-7-1-3p
- hsa-miR-7-2-3p
- hsa-miR-7114-5p
- hsa-miR-7849-3p
- hsa-miR-8063
- hsa-miR-877-3p
- hsa-miR-892c-3p
- hsa-miR-93-3p
- hsa-miR-944
- hsa-miR-98-3p
